GO term: mitotic DNA replication checkpoint signaling
Species: Rattus norvegicus
Database: Gene Ontology annotations
Description: A signal transduction process that contributes to a mitotic DNA replication checkpoint.
Identifier: GO:0033314
Synonyms: mitotic cell cycle DNA replication checkpoint; mitotic DNA replication checkpoint; S-M checkpoint; S-M DNA replication checkpoint; signal transduction involved in S-M checkpoint
Parent terms: is a DNA replication checkpoint signaling; is a mitotic DNA integrity checkpoint signaling; is a mitotic G2/M transition checkpoint
Aspect: biological process
Evidence codes: IBA biological aspect of ancestor; IEA electronic annotation; ISO sequence orthology; ISS sequence or structural similarity

Genes annotated directly (7):
- Rad17 (RAD17 checkpoint clamp loader component): involved in, IBA
- Clspn (claspin): involved in, IBA; IEA; ISO
- Hus1 (HUS1 checkpoint clamp component): involved in, IBA
- Nae1 (NEDD8 activating enzyme E1 subunit 1): involved in, ISO
- Ticrr (TOPBP1-interacting checkpoint and replication regulator): involved in, IEA
- Zfp830 (zinc finger protein 830): involved in, ISS; IBA; IEA; ISO
- Donson (DNA replication fork stabilization factor DONSON): involved in, IEA; ISO
